TCF19 (transcription factor 19)
Homo sapiens, TFLink, small- and large-scale evidence

Targets (1):
- CCNE1 (cyclin E1)
